Organism: Homo sapiens
Source: Enrichr library Rummagene transcription factors
Set type: gene sets mined from supplementary tables of open-access papers
Resource: https://rummagene.com/

Genes (11):
CHD4, EGR1, FOS, GATA1, IRF1, MXI1, NR2C2, RXRA, SREBF1, TAL1, YY1

Gene set: PMC7426400-Data Sheet 1.docx-11-ATF1 ATF1
Study: PMC7426400
